# Human Inh L5-6 PVALB KCNIP2

Organism: Homo sapiens
Source: Enrichr library Allen Brain Atlas 10x scRNA 2021
Set type: marker genes of a cell type
Resource: https://portal.brain-map.org/

Up-regulated or higher (409):
AASDH, ABCD3, ABHD14B, ACADSB, ACO1, AFG2A, AFG3L2, AK3, AKTIP, ALDOC, AMIGO1, ANKZF1, AP5M1, ARFIP1, ARHGAP35, ARRB1, ARX, ASCC1, ATP5F1A, ATP5F1C, ATP5MC1, ATP5MC3, ATP5MG, ATP5PF, ATP5PO,
ATP6AP1L, ATPAF1, ATXN2L, B3GALNT2, BCL2L13, BLTP3A, BOLA3, BRWD3, C1orf122, CAAP1, CACNA2D2, CACNG7, CARF, CBR3-AS1, CC2D1A, CCNB1IP1, CD2AP, CDADC1, CDK16, CEP120, CEPT1, CHCHD10, CIAPIN1, CLDN12, CLEC4GP1,
CLPX, COG7, COMMD6, COQ9, COX10, COX20, COX6B1, COX7A2, CPAP, CPNE3, CREBL2, CUL4B, CYB5R4, CYC1, CYP2U1, CYP4V2, CYSTM1, DANCR, DCP1B, DDIT3, DDX46, DECR1, DELE1, DEPTOR, DHDDS,
DHRS7, DHRSX, DIRAS1, DLST, DNAJC11, DNHD1, DNMBP, DPY19L4, DRAM2, DTD1, DUSP10, DYNLT5, ECM1, EID1, EIF2AK4, EIF2B5, ELOVL7, ELP5, ELP6, EMC2, EMC7, EML2, EPHX2, EPM2A, ERCC6L2-AS1,
ERLEC1, ERMARD, FAM13A-AS1, FAM91A1, FASTKD2, FBXL14, FBXL4, FBXO38, FBXO44, FGF12-AS1, FGF9, FGGY, FLRT3, FLVCR1, FNDC5, FOXRED1, FUCA2, GABRD, GALE, GANC, GBA2, GDAP2, GFM1, GGA2, GK5,
GNG7, GOSR1, GPR75-ASB3, GREB1, GRIN2D, GSAP, GSTK1, GUSBP11, HDAC3, HDAC6, HERC6, HFM1, HIPK3, HOOK2, HSF1, HSPA9, HSPD1, IER3IP1, IFT43, IGFL2, IKZF4, IL3RA, IMMP1L, IMMT, INA,
INPP1, INTS4P1, IPMK, IPO5, ITFG2, IVNS1ABP, JHY, KANSL3, KATNAL2, KCNA2, KCNA6, KCNAB3, KCNIP2, KCNIP2-AS1, KDELR2, KDM2B, KGD4, KIF13B, KIF3B, KLHL20, KLKB1, KSR1, LARS2, LDAH, LGMN,
LGR4, LIAS, LIN52, LINC00886, LOC100129620, LOC100130691, LOC100505797, LOC100506282, LOC100996437, LOC101060177, LOC101927359, LOC101928174, LOC101928323, LOC101929767, LOC101930120, LOC102723350, LOC102723895, LOC105369166, LOC105369167, LOC105369168, LOC105369495, LOC105369667, LOC105373568, LOC105374509, LOC105375492,
LOC105378663, LOC349160, LOC401478, LOC403323, LRRC4, LRRC8A, LYPLA1, MACROH2A2, MAEA, MAP7D1, ME2, MED24, METAP2, MGST2, MID1, MIGA2, MIPEP, MIX23, MKKS, MKNK1, MKRN2, MPV17, MROH8, MRPL1, MRPL13,
MRPL47, MRPS25, MRPS9, MRRF, MSANTD4, MSRB2, MSRB3, MTERF2, MTIF3, MTMR4, MTMR6, MTOR, MYO19, MYO9B, MYRFL, NAA15, NAA40, NDUFAF4, NDUFB1, NDUFB5, NDUFB9, NDUFC1, NDUFS3, NDUFV1, NEAT1,
NFATC3, NFYC, NHLRC3, NIPSNAP2, NKIRAS1, NNT-AS1, NOP58, NOXA1, NPM1, NR1H3, NRBP1, NXPE3, OS9, PARN, PCBD2, PDCD7, PDPK1, PER3, PEX1, PEX14, PGM1, PHF2, PIK3R4, PIN1, PITPNA,
PLS1, PMS2P5, PNKD, PNMA3, POLDIP2, POLR2K, PPARA, PPARG, PPID, PPP1R10, PPP2R3A, PPWD1, PRCP, PRDX2, PRIMPOL, PRKRA, PRP4K, PRPSAP1, PRR14L, RAB24, RAB8B, RAD52, RAF1, RBKS, RBL1,
RBM45, RBM4B, RDX, RGS11, RHOT2, RIPK1, RND3, RNF169, RNFT2, RSKR, RTF1, RWDD1, SACM1L, SCGB2B2, SCP2, SCRN3, SDHA, SDHAP1, SDHAP3, SDHC, SEMA4G, SEPSECS-DT, SEPTIN6, SHLD2, SIAH3,
SIKE1, SIRT5, SLC16A10, SLC17A5, SLC22A15, SLC25A13, SLC25A37, SLC25A4, SLC25A42, SLC27A4, SLC2A11, SLC35F5, SLC44A3-AS1, SLC7A6, SLC7A8, SLC9A8, SMARCAL1, SMIM13, SMIM14, SNAP25-AS1, SNAPC1, SRGAP2-AS1, SRGAP2B, SRGAP2C, SRSF1,
STEAP2-AS1, STK3, STX3, SUPT20H, TAF3, TAPT1-AS1, TBC1D30, TDRP, TFB1M, THEM4, TMEM161B, TMEM50B, TOM1, TOMM40, TPCN1, TRAPPC3, TRNP1, TSPAN9, TXNL1, UBA3, UBE2E1, UBE2G1, UGDH-AS1, UMPS, UQCRQ,
USP36, USP8, VCF1, VEGFB, VEZF1, VGF, VPS9D1, WASHC2C, WASHC4, WDR11-DT, WDR44, WDR73, XRN2, YBEY, ZBED5, ZBTB1, ZBTB43, ZC3H12C, ZC3H6, ZC3H8, ZCCHC9, ZFYVE27, ZNF133, ZNF23, ZNF250,
ZNF253, ZNF436-AS1, ZNF596, ZNF611, ZNF664-FAM101A, ZNF83, ZNF862, ZSCAN16-AS1, ZSCAN23

Down-regulated or lower (19):
- SGCZ (sarcoglycan zeta)
- GPM6B (glycoprotein M6B)
- FOXP2 (forkhead box P2)
- COBL (cordon-bleu WH2 repeat protein)
- CHSY3 (chondroitin sulfate synthase 3)
- ADCY2 (adenylate cyclase 2)
- DIAPH2 (diaphanous related formin 2)
- SYNPO (synaptopodin)
- CYRIA (CYFIP related Rac1 interactor A)
- RANBP17 (RAN binding protein 17)
- CNTNAP5 (contactin associated protein family member 5)
- RBFOX3 (RNA binding fox-1 homolog 3)
- ROBO2 (roundabout guidance receptor 2)
- NCAM2 (neural cell adhesion molecule 2)
- SOX6 (SRY-box transcription factor 6)
- SLC8A1 (solute carrier family 8 member A1)
- PDE1A (phosphodiesterase 1A)
- PARD3 (par-3 family cell polarity regulator)
- KCNQ3 (potassium voltage-gated channel subfamily Q member 3)
